# L-histidine transmembrane transporter activity

Organism: Drosophila melanogaster
Source: Gene Ontology annotations
Aspect: molecular function
Evidence codes: IDA direct assay

Enables the transfer of L-histidine from one side of a membrane to the other. L-histidine is 2-amino-3-(1H-imidazol-4-yl)propanoic acid.

Genes annotated directly (1):
- tadr (torn and diminished rhabdomeres): enables, IDA PMID:35229720

Identifier: GO:0005290
Parent terms: is a aromatic amino acid transmembrane transporter activity; is a basic amino acid transmembrane transporter activity; is a L-amino acid transmembrane transporter activity; is a azole transmembrane transporter activity
